# diabetes insipidus, nephrogenic, X-linked

Organism: Homo sapiens
Source: GenCC gene-disease validity submissions

Genes (1):
- AVPR2 (arginine vasopressin receptor 2): definitive (x-linked, Ambry Genetics); strong (x-linked, Labcorp Genetics (formerly Invitae)) PMID:8037205 PMID:10820168; strong (x-linked, PanelApp Australia) PMID:9127330 PMID:15872203; definitive (x-linked, ClinGen) PMID:1356229 PMID:7913579

Identifier: MONDO:0010581
